Relations of Homo sapiens RBBP6 in MSigDB transcription factor motif sets, through Pathway Commons

RBBP6 has its expression controlled by AR; ARNT; BPTF; E2F1; E4F1; EGR1; EGR2; EGR3; EGR4; ELK1; HNF4A; ITGAL; LEF1; MYB; MYC; MYCN; NR2F2; OR5I1; PAX4; PITX2; PPARA; RUNX1; SP1; TFCP2; VDR.
RBBP6 has its expression controlled by ZIC2.